Organism: Homo sapiens
Source: Gene Ontology annotations
Aspect: biological process
Evidence codes: IDA direct assay; IEA electronic annotation; IGI genetic interaction; IMP mutant phenotype; ISS sequence or structural similarity; NAS non-traceable author statement

Genes annotated directly (12):
- ADCYAP1R1 (ADCYAP receptor type I): involved in, IEA
- ASPH (aspartate beta-hydroxylase): involved in, IDA PMID:21062895
- CAV1 (caveolin 1): involved in, IEA; ISS PMID:19052258
- CD4 (CD4 molecule): involved in, IEA
- GRIN1 (glutamate ionotropic receptor NMDA type subunit 1): involved in, ISS (occurs in hippocampal neuron; positively regulates reactive oxygen species biosynthetic process)
- P2RX2 (purinergic receptor P2X 2): involved in, NAS PMID:17895406
- P2RX3 (purinergic receptor P2X 3): involved in, NAS PMID:17895406
- P2RX4 (purinergic receptor P2X 4): involved in, IMP PMID:10899068; IDA PMID:10969036
- P2RX5 (purinergic receptor P2X 5): involved in, NAS PMID:17895406
- P2RX7 (purinergic receptor P2X 7): involved in, IDA PMID:9038151
- PLA2G1B (phospholipase A2 group IB): involved in, ISS PMID:15528384
- TRPC3 (transient receptor potential cation channel subfamily C member 3): involved in, IDA PMID:21062895

Complexes and other annotated entities (1):
- Amyloid-beta protein 42 oligomeric complex: involved in, IDA (occurs in hippocampal neuron; positively regulates reactive oxygen species biosynthetic process) PMID:17308309; IGI with UniProtKB:P35439 (occurs in hippocampal neuron; positively regulates reactive oxygen species biosynthetic process) PMID:17308309

GO term: positive regulation of calcium ion transport into cytosol
Any process that increases the rate of the directed movement of calcium ions into the cytosol of a cell. The cytosol is that part of the cytoplasm that does not contain membranous or particulate subcellular components.
Identifier: GO:0010524
Parent terms: is a positive regulation of cytosolic calcium ion concentration; is a regulation of calcium ion transport into cytosol; is a positive regulation of calcium ion transmembrane transport
Regulates: positively regulates calcium ion transport into cytosol
